# molybdopterin synthase complex

Organism: Danio rerio
Source: Gene Ontology annotations
Aspect: cellular component
Evidence codes: IEA electronic annotation

A heterotetrameric protein complex that catalyses sulfur transfer from the sulfur carrier subunit of molybdopterin synthase to precursor Z to synthesize molybdopterin as part of molybdopterin cofactor (Moco) biosynthesis. In E. coli the subunits are MoaE and MoaD; in human, MOCS2B and MOCS2A. Moco biosynthesis and its constituent molecules are evolutionarily conserved.

Genes annotated directly (1):
- mocs2 (molybdenum cofactor synthesis 2): part of, IEA

Identifier: GO:1990140
Synonyms: molybdopterin converting factor complex; MPT synthase complex
Parent terms: is a sulfurtransferase complex
